# neural plate anterior/posterior regionalization

Organism: Gallus gallus
Source: Gene Ontology annotations
Aspect: biological process
Evidence codes: IEA electronic annotation

The process that regulates the coordinated growth and differentiation that establishes the non-random anterior-posterior spatial arrangement of the neural plate.

Genes annotated directly (2):
- CELSR2 (cadherin EGF LAG seven-pass G-type receptor 2): involved in, IEA
- NOG (noggin): involved in, IEA

Identifier: GO:0021999
Parent terms: is a anterior/posterior pattern specification; is a neural plate regionalization
